Gene set: ZNF446 human tf ARCHS4 coexpression
Species: Homo sapiens
Database: Enrichr library ARCHS4 TFs Coexp
Set type: genes whose expression correlates most with the named gene across public RNA-seq samples
Resource: http://amp.pharm.mssm.edu/archs4

Genes (299):
A4GNT, AARS2, ABCB8, AC004951.5, AC004985.12, AC093838.4, AC098831.4, ACAP3, ACTR1A, AHDC1, AKT1S1, AMDHD2, ANAPC2, ANKRD20A18P, AP5B1, AP5Z1, APBB1, APOL5, ARF5, ARFGAP2, ARHGEF1, ARHGEF18, ARMC12, ARRDC1, ASB1,
ASMTL, ATAT1, ATG2A, ATP13A1, ATP6AP1, AXIN1, B3GAT3, BAIAP3, BBC3, BRAT1, BRF1, BTBD2, BTF3P5, C1orf226, C7, CABIN1, CACFD1, CCAR2, CCDC106, CCDC25, CCDC97, CCNL2, CDC34, CDH12, CDIPT,
CDK5RAP3, CHKB-CPT1B, CHLSN, CHRNB2, CIC, CIMAP1B, CIRBP, CLASRP, CLK2, CORO7, CPSF1, CSNK1D, CTB-167G5.7, CTB-60B18.10, CTC-412M14.5, CUL9, CYBC1, DBNL, DDX56, DGCR2, DGCR6L, DUS1L, DVL2, DYNC2I2, E4F1,
EDC4, EEF1D, EGLN2, EML3, ERF, EXOC7, FAAH2, FAAP100, FAM193B, FAM3A, FASTK, FBF1, FBRS, FBXL9P, FHIP2B, FLYWCH1, FSCN2, FTH1P22, FUZ, FZR1, GAK, GGT7, GIGYF1, GNB2, GPATCH3,
GPR137, GRIA1, H1-10, H2AC10P, HDAC10, HDAC5, HSPA8P15, IDUA, IFT140, INO80E, INPP5E, INPPL1, INTS1, INTS5, IRF3, ISOC2, KCTD13, KLC1, KLF3P1, KMT2B, L3HYPDH, LIN7A, LRCH4, LRRC14, LRRC41,
LRRC45, LRSAM1, MAN1B1, MAN2C1, MAP3K12, MAPK15, MAPK8IP3, MARK2, MATCAP1, MAU2, MBD6, MCRIP1, MECP2, MED16, MED22, MED25, MEGF11, MEPCE, MLF2, MLLT1, MLST8, MMS19, MROH1, MTND4P11, MXD4,
MZF1, NALF1, NAPA, NBPF8, NCSTN, NDOR1, NDUFS7, NECAB2, NECAB3, NELFB, NEMP2, NISCH, NME3, NOL3, NOP53, NPDC1, NT5C3B, NUMA1, OGA, OR52N4, P4HTM, PACS1, PCNX3, PFKL, PFN4,
PHKG2, PI4KB, PIGQ, PILRB, PITPNM1, PKMP3, PKN1, PLAGL1, PLPPR2, PLXNB2, POLRMT, PPP1R12C, PPP1R16A, PRC1, PRR14, PRR7, PTOV1, PWWP2B, RAB11B, RAB6C, RANBP10, RASL10A, RBM10, RBM14, RECQL4,
REEP2, RGL2, RHBDD3, RHOT2, RNF40, RP11-1348G14.6, RP11-281O15.7, RP11-30L15.4, RP11-316E14.2, RP11-504P24.3, RP11-514P8.6, RP11-689J19.1, RP11-697E2.6, RP11-851M3.1, RP3-465N24.5, RP4-583P15.15, RP4-665N4.4, RP5-1115A15.2, RPL39P40, RPRD1B, RPS3AP40, RPS6KB2, RPSAP41, RUSF1, SBF1,
SCAF1, SEC16A, SELENOO, SEMA4D, SF1, SF3A2, SGCG, SH2B1, SH3GLB2, SLC16A6P1, SLC35A2, SLC35E2B, SNRNP70, SPSB2, SPSB3, SREBF1, ST6GALNAC4P1, STRN4, STX16-NPEPL1, SUPT5H, SYMPK, TAFAZZIN, TAOK2, TBC1D13, TBC1D3L,
TBC1D9B, TBL2, TCF25, TELO2, THOP1, THSD1, TLE5, TMEM225, TMEM259, TNK2, TP53I13, TRMT2A, TSNARE1, TUBB4B, TUBGCP6, TUT1, UBA1, UFSP1, ULK1, UPF1, USP19, USP40, UTP14A, VARS2, VMA12,
VPS51, WASH2P, WASH5P, WASH6P, WBP1, WDCP, WDR6, WRAP53, XAB2, ZBTB12, ZBTB22, ZC3H3, ZDHHC8, ZMIZ2, ZNF142, ZNF276, ZNF304, ZNF316, ZNF512B, ZNF646, ZNF692, ZNF76, ZNF865, ZXDB
